# MAX GM12878 HG19

Organism: Homo sapiens
Source: ChEA3, ENCODE ChIP-seq library
Content: genes bound by the factor in one ENCODE ChIP-seq experiment

Putative targets (1843):
TWF1, GTF2A2, NDUFV2, HERC5, MBIP, GLOD4, CHMP7, KIF9, KIZ, CBY2, ZNF329, MRPS10, STRADB, BCL6, MAN2B2, RPA2, PURB, RAB11FIP1, FBXW4, TMEM165, GTF2H2C_2, PCGF5, KATNIP, AFF3, DNAJC28,
MIF4GD, ABCA17P, DPH5, FAM120B, DIAPH3, CMC1, ALG10B, FBXO3, SLC46A1, RNF185, GBF1, GOLT1A, ARL13B, ARFGAP1, SH3GL1, SCARB1, NUP85, FBXW9, EDC4, ZNF470, WSB2, ULK2, HNRNPH1, TCP11, SEMA7A,
ANKRD31, PPP2CB, UBE2D2, ZNF441, MMS22L, ABHD1, ATP5MF-PTCD1, ZNF43, KCTD13, UFM1, ZFYVE27, EIF4A1, ZNF440, ATRNL1, ZNF724, GCN1, G6PC3, SPC24, TVP23B, RAB36, DRC2, SUN1, SDCBP, CYBA, ITSN2,
GGCT, ABT1, KIF5B, QSOX2, SPIN2B, CALCRL, CROT, PLXNB2, EDC3, TBCE, CASC2, PLA1A, GPR155, NPHP3-AS1, NFE2L1, TM7SF2, TICAM1, CHCHD6, EIF3D, CDKN2B-AS1, SDF2L1, SCFD1, ARL6IP1, COASY, RSU1,
HCCS, CC2D1A, NR2C1, CCDC77, LRRC49, MOAP1, CNEP1R1, CIP2A, PASK, MIR4710, SH2B3, SMG8, LDLR, KLC4, PRPF4, SLC25A23, NINJ1, HABP4, C1QBP, ZNF213, SNHG11, ACOT9, MED4, POT1, IDH2,
DPY19L2P2, ATP6AP2, ATP2A3, DESI1, COMMD4, INTS11, ESR1, BCL7A, NISCH, BMS1P4, SAP30BP, MTERF1, ANXA6, IDS, DTWD2, SF3B3, AP3M1, NIPA2, EPHB1, CABYR, CFP, MTMR2, ZC3H7B, THYN1, CSRP2,
CR1L, RRN3, EML5, MACROD1, TTC14, ABHD17A, ZNF562, CDYL2, GOLGA7, TMEM106C, ERMAP, CYTH2, PNPLA6, PSTPIP1, DPP3, TMEM177, ZNF582, MAP3K20, SAFB2, BIRC6, SP140L, KIAA1143, MTHFD1, GFOD3P, CUL1,
EXOC2, CDS2, CTSD, PHACTR4, CRACR2B, CASC3, ATP5PO, KIAA1191, PPM1J, ZBTB1, TNFAIP1, ZNF880, CDK11A, SPRYD4, BIN2, ZNF189, ALS2, AP2A2, RNF8, MRPL45P2, MRM1, TUBB2A, APOL1, RAB31, UGDH,
TMEM203, ISM1, ACYP1, PISD, FBXO34, PRORSD1P, INCA1, METTL22, FAM199X, CEP85, EFCAB10, ZNF619, BTBD10, ESS2, COXFA4L2, SLC25A46, EFR3A, KCTD17, ZNF418, AHCYL2, CENPA, EXOSC3, OXSM, HEPH, BRD3OS,
KIF20A, LRRC34, RECQL, DEPDC7, MIR611, TYMS, MAPKAPK3, ZBED1, TDG, MTFR1, C1R, NOL7, ZDHHC24, TTLL13, NIPSNAP2, GFPT1, SAMD9, ZNF816, RPPH1, ZNF491, GOT2, IRAG1-AS1, ZNF622, PHOSPHO1, CMTM3,
FAM151B, RAD52, UPRT, CCT6A, CRBN, RPL7A, LPAR1, TEX22, TIPARP, PYGO2, SCAND2P, ZNF600, RNF141, CXCL16, TLL2, PRCC, ANXA11, CHPF, RNF181, ZFR, CLSTN3, RPL13AP5, DISP2, EIF1B, SYTL1,
ZNF41, GIT2, KHDRBS1, PLIN3, DYRK3, DLST, ELP3, ZFYVE1, NUP214, KLF12, RRP7A, SUCLA2, CMPK2, IGSF3, BARD1, CDC42, LRRC58, MTX3, MARF1, ARL5B, DDX54, RFC5, STOML1, ST13, PSMA5,
GAS2L3, RASSF6, ACO1, PRDM15, ARPC1A, ZNF594, HNRNPA1L2, TIMM10B, TRIM68, ARHGAP11A, SLC2A6, HLA-H, SCAMP3, COPG2, TRAF4, FKBPL, CPT1A, FAM131A, NAGPA, ANKRD54, STEAP2, POLR1C, EGR4, ZNF461, ZNF493,
ZNF211, STK24, AGPS, SNX3, PSMC3IP, FAM66B, ZRANB3, PRKAB1, NUSAP1, RIN3, R3HCC1, LETMD1, BMP2K, STARD9, TNFSF9, ATP1A1-AS1, WDR54, NCAPG, FZD3, NDUFS8, SRPRA, APPL2, ARHGEF2, TXNDC5, RREB1,
SIX4, CNOT10, PIGN, TMEM129, POLG2, CCR10, TRAPPC8, LRRC47, ZSCAN21, NDUFB4, NIFK, VPS33B, ERI3, TBC1D5, BTD, ARMCX3, ARHGAP24, PREB, PPME1, DMAC2L, XRN1, NOP56, DNAL1, WDPCP, MCOLN1,
TAF13, SNX9, DUSP23, TTC29, UNC45A, FDPS, ZNF641, MRE11, RP9, BTG3, ZCCHC8, METTL15, CBR4, MYCBPAP, ZNF773, PKIA, ZNF90, TERF1, CHAF1B, CRY1, GPN3, LARS2, AFMID, SMARCA4, SLC25A43,
PLRG1, RBM48, HOOK1, MED25, WASHC2C, SP1, CCDC71L, TP53, COMMD9, CDHR1, BTBD3, KCNA6, GRPEL2, STRAP, ZNF780B, PRCD, MIR4767, MRM2, H2AZ2, TIMMDC1, EIF3H, SLC25A4, TNFAIP8, CAPN1, HEATR5A,
FCF1, BIVM, METTL2A, RABGGTA, KIF4A, ZNF564, MIR4707, CFAP53, RPRD1A, RPS27, ASCC1, BBS10, SEC22A, EDN1, TEX261, NOL6, ROPN1L, IKZF1, ZNF91, ZNF846, ZFHX4, ZNF451, IQGAP3, ZNF285, EOMES,
TAF2, ZNF628, CENPL, ISOC2, GTF3C5, RPS23, UGT8, MAGEH1, PIGC, NOC2L, GUK1, BMP2, MINDY1, OTUD3, DTL, NUDCD1, NIM1K, SEC22B, ATL3, RPS28, NUP58, CUEDC2, KLHL18, COA4, CXADR,
NME5, AGO1, PYROXD1, RACGAP1, NSDHL, PIK3R4, NELFA, LRCH4, JAML, DDB2, VEZF1, RSBN1, ARHGAP30, PDS5B, PTRH2, DNAJC27-AS1, ZDBF2, TAGAP, TTPAL, KDELR3, SSR2, TINF2, R3HDM4, IFI6, MELTF-AS1,
MRPS12, ALKBH3, BCKDK, SEC61A2, ZBTB26, PQBP1, ZNF420, ZNF226, VTI1A, LMCD1, MAP7D1, RIOK1, RARA, CCDC57, RHOH, DEK, POMT2, NAPA, SIN3B, PTDSS2, RAD9B, SHARPIN, MED18, AP1AR, PRKCB,
TRIP4, CFL1, PNPO, SLC39A14, GTSF1, PGAP2, ZNF212, POM121C, PPP1CC, DGCR6, CITED2, NKIRAS2, NUDT16L1, G2E3, TBC1D10C, PJA2, ULK4, ODF2L, ARMCX6, STN1, ZNF419, SPRED2, EIF2AK4, DNAJC9, KIF18A,
TMED9, CDK7, SMYD2, TDP2, CYTH4, ENTREP3, POLL, AKAP17A, TBC1D23, RNF216, POP4, ALAS1, COPB2, THOC5, DPH2, CWF19L1, RDM1, ARHGAP4, RIDA, SNURF, ANO8, TUBGCP6, HES6, ULBP1, MKNK1,
TNFRSF21, OVCA2, RAB40C, FANCG, LENG1, KIDINS220, CACNB1, DMRT2, TSEN34, FHIP2A, FASTKD4, CDKN1A, USP15, CHD6, PIAS1, NDUFB10, TALDO1, ZNF614, XRRA1, TERT, GATC, MAPK8IP3, ZBTB17, HMSD, SH3BGRL,
CEP68, MIGA1, ZNF417, STARD5, MYO5C, DYNLT3, FOXO1, MRPL24, CD27, ACAD10, ANKZF1, CD40, DELE1, ELMO2, ZNF277, ZNF286B, ENTPD6, PBK, REXO2, TRAF3, CLCN4, E2F7, LINC00336, POLR1F, PITPNA,
RPS12, ANAPC1, CCP110, NAPB, CLASP2, GALE, MTHFD2L, ADPGK, CRK, FBXO11, TAF8, ZNF215, EEF1G, PECR, HACD4, ZNF875, TIAL1, ZNF317, ATP5MF, HEATR1, PARL, ZFP30, LRP12, ZNF843, REC8,
TUFM, KCTD18, ATP6V0C, ROCK1, RPS6KA4, TMEM117, ZNF138, RPRD1B, ZNF805, RPL41, FAHD2A, CLEC17A, RNASEH1, KAT2A, KCNH4, RAB3C, DHFR, FBL, ZNF571, REXO4, YKT6, SPEF1, MIR100HG, CCT6A2P, TCEA1,
SSBP1, ABCF3, SIPA1L3, HLA-DRB5, TBCA, LRRIQ3, USF1, PRKAG1, SEC24D, SRP19, SLC8B1, LINC00494, ANLN, DENND1B, MYL12A, NAT9, RPL21, ZNF350, ZNF587, WDR75, RGS14, BTK, LRRC8D, GPR160, XTBD1,
TMEM80, FAM53B, ACOX1, CCDC152, APBB2, ACADVL, PRDM1, ARNT, SEC23IP, WDR26, INPP5B, G0S2, ALAD, UPF1, FKTN, MLF1, NDUFA13, SIL1, BEX2, TBC1D10A, GRPR, CTDSPL2, GNAS-AS1, CENPQ, CCNI,
NEU1, SERPINB9, ATF6B, FAM76A, CSNK1G3, ZNF829, CD6, SIRAL1, POU4F1, USP22, BBS1, TGIF2, NTPCR, EHHADH, NUDT14, ZNF287, RPL39, CKAP4, ADSL, ZNF660, RANBP2, PSENEN, MIR3190, GPR132, TNFRSF18,
LMTK2, H3C13, TRIM37, SERINC3, ING4, SNAPC5, DENR, RND1, CDH15, SNX29, ARL6IP5, SHMT1, GNL3L, TEF, CENPH, TMEM120A, SMIM11, INTS12, CERS5, ABCB8, CCDC51, TSPYL2, RNF168, ZNF501, GPR176,
KHK, WDR55, DTYMK, UFSP2, ERGIC3, GGT7, NUDCD2, U2AF2, VPS28, CSNK1G1, ATG4D, ATP6V1C1, ALG6, EIF3E, NUF2, FBXW5, SLX9, ZW10, WSB1, TRIAP1, CNIH1, GNA13, SPNS1, JRKL, TRAPPC4,
GLIPR2, LUC7L3, SNX2, SOX9, DEPDC1, DNAJC27, HYOU1, TAF11, SLC1A1, SUCLG1, SQOR, NOL8, VPS72, TXNL4A, ABHD17C, SPATC1, DEPDC1B, SAAL1, IER5L, TXN2, GPATCH4, SLC38A7, UBXN6, MRPS26, WAS,
ERI1, ARFGEF1, GUSBP1, TAF9B, PXMP4, ESR2, MMACHC, GTF2B, ZNF841, YAE1, NDOR1, YES1, DAAM1, MRPL47, CNOT1, SMC1B, RNF121, NF1, DACT1, SLCO4A1, MIR4750, ECD, SMC2, MIR718, TBC1D7,
CFAP57, MCRS1, DNASE1L1, MED23, GPATCH3, SEC13, SMTN, CCDC138, EPDR1, SELL, FLT3LG, SORL1, ZKSCAN1, TMED10, H2BC7, PARN, ROCK1P1, NXN, RPUSD4, COCH, VPS37C, VCF1, GLB1L, TMEM126A, RNF144A,
ARMC1, SLC39A11, RAB5C, SLC20A1, MAPRE3, WDR31, CCDC107, ROGDI, SUGT1P3, ZNF714, NEK2, TTC38, DOLPP1, TSPYL5, RBM5, ZNF584, GNS, PRPSAP2, MYO9A, IFT81, TMEM87A, RPL13A, SRSF10, NUP93, N4BP2L2,
GPAA1, NSUN3, TMOD2, FKBP1A-SDCBP2, ZNF770, PAK1, ARMCX2, COPS4, POGLUT1, TMX1, EEF1AKMT2, MAD2L1, JMJD7-PLA2G4B, MFAP1, RABGGTB, DCTN3, YIF1B, CCNF, PPA1, ZNF443, YTHDF3, GEMIN8, NHLRC1, CNOT6, MGAT4B,
CLDN1, GPAM, TUBA1A, OGDHL, HLA-DQA1, KHDRBS2, RTP4, RFWD3, MLXIP, TTC22, CFAP43, TM9SF3, ZSCAN9, TRAPPC2L, TOMM7, CDKN1C, DHRSX, MPV17, ZNF783, PJA1, JRK, ANKRA2, IL12A, HIPK1, BIN3,
JMJD7, IGFLR1, UBLCP1, AKAP8L, STIL, ZNF17, GFUS, RELT, DOCK10, CWC25, RIPK2, RHPN1, ABLIM3, POLR2C, UPF3B, MYO1D, GPR180, PMVK, SOD1, CHD2, ANTXR2, DECR2, FBXW2, C1RL, EXOSC4,
ADAP1, LRIG3, EEF1A1, PSMC1, TBC1D30, GCSH, ABCC4, CCT3, LMNA, ANO9, FYRD1, PAG1, EXOSC8, ZNF275, UBXN10, ITGAL, CCDC88B, RPL10A, CFL1P1, AGTPBP1, STAT2, RPAP2, NDUFA2, COMMD1, ZNG1E,
MSN, FHAD1, MOGS, RUBCNL, TTC23L, GSTZ1, RFX5, RPS19BP1, MARCKSL1, IRS2, NOC4L, CPSF4, THSD1P1, MSX1, TTC13, PSMC5, ZNF326, WDTC1, CPEB3, GCSAM, IPO8, CEP20, CYB561D2, CLPX, SLC50A1,
ARHGEF18, CSF1, DCTN2, EIF3G, SMARCC1, HCK, ZNF573, FIBP, LRRK2, NHLRC3, STX4, AMDHD2, SC5D, USP14, EXOC6B, ZNF343, RBBP6, RNF220, TAB1, ZNF490, USP13, ELP1, SEPTIN7, ZBTB43, NR1H2,
CTNNBL1, UTP14A, MCM3, CLK2, NUDT5, MRPS31, CCDC122, TPRKB, ADAM10, PDCD1, ORC3, IL12RB1, NKAPP1, CUL4A, PRPSAP1, DYNC2I1, EIF1B-AS1, FOXRED1, CLUH, PSMD10, FOXA3, MTFR2, SYAP1, PTCD2, SRP9,
STX10, RNPS1, RERG, FLNB, TGS1, RFT1, APEH, BACH2, YTHDC2, MTERF2, CNP, FRMD4B, BPHL, UBE4B, ZNF638, TMEM35B, TMC6, IFT52, VPS37B, CLCN5, IGHMBP2, DNAH3, MRPS11, DDIT3, MRPL21,
KPNA2, CEP83, ENGASE, ARF6, DDX50, NINJ2, TTLL5, UBFD1, GORAB, PPP1R8, FRA10AC1, HAR1B, PPP2R3C, NT5C3B, VPS39, ZNF592, PSMG3-AS1, SPRY4, TRAPPC10, ELOVL3, AASDHPPT, PRELID3A, TIPIN, SLC49A4, CDKN2C,
KIRREL2, NOL9, MDN1, ZNG1C, RARS1, DPF3, SHPRH, TFAM, GUF1, UQCRFS1, TARDBP, TSPAN33, IRAK3, PAN2, NAP1L5, MRPL30, ZNF593, MYCBP, FOSL1, MRPS23, FBXL2, NRF1, HOXC9, ZNF691, SAR1A,
CCDC180, UBE2C, ILF3, TENT2, GPS1, ZNF264, TRMT13, CXCL10, SKA1, SF3A3, INTS8, ATF2, NCBP1, SPATA7, HECA, USP25, MIR3180-4, ARL8A, MCAT, RFC4, DNAJC24, SAP18, ZNF32, PRICKLE1, NABP2,
ATG4C, CRAMP1, ASPH, OSBPL11, CNOT4, ZC3H13, DKKL1, RBM23, PSMG1, CENPK, GHRL, DCBLD2, ATP10D, IDH3B, SYCE2, ANKRD26, SDHAP3, ZFYVE16, RNASEH1-DT, SH3BP1, TOP3A, SDR42E1, AICDA, SNORD32A, CEBPG,
CCL3, ESPL1, TRAK2, WDR70, TRAF2, WASHC2A, HIGD2B, RINL, PIP4K2C, MOSPD1, HLTF, CD52, TPD52L1, TAF6L, SRRM3, TMEM64, TLCD3A, CALM1, PEX19, TENT4A, IPPK, SHCBP1, ZNF35, EEF1B2, CDADC1,
CTDSP2, LYSMD3, ZNF182, ZNF615, REPS1, ST7, TIA1, FAM110B, FAM149B1, PNKP, PIK3AP1, COA8, CRYL1, KAT7, PSMB6, ZNF519, AREL1, ACKR3, MRPL44, OAS3, MRPL22, ORC6, GAN, NXT1, BAIAP2L1,
ALKBH4, NPHP4, PABIR1, GTF2H2C, TACO1, SCPEP1, DNAJC10, PTPN1, GCC1, ASAP1, TNFRSF13B, HS2ST1, ZNF576, FPGS, TMEM169, UBP1, ITGB3BP, CALR3, POU2AF1, PLOD1, CCDC150, XPR1, DUSP22, GLIPR1L2, ZNF396,
IDH3A, MYEF2, ATP6V0E1, TOMM20L, USP11, KCTD5, TBC1D19, SGO1, VASP, RAB24, ACTN4, EHD4, GPRASP3, USP18, WDR53, RRP7BP, TBPL1, FAF1, TGFB1, DCDC1, CENPW, SF1, HARS1, ZC3HC1, STXBP3,
TOB2P1, DYM, SLC31A2, KRR1, RNF103, FAM114A1, ZNF799, SRFBP1, MTMR14, BBS4, TROAP, GPRC5B, ACLY, CGRRF1, LAMP1, CLIC2, VPS29, WDR7, BATF3, PDCL3, ALG14, DDX23, MFSD6, RGP1, UBE2I,
BEX4, E4F1, CNNM3, MAGED1, ADIPOR2, CFAP58, BNIP3, SKP2, SPTAN1, CCNB1, MOCS2, NAT10, PEPD, TMEM223, ENO1, ACSF3, PIGL, ARRB2, ZC4H2, ATP5F1D, RCE1, SH2D2A, COX8A, PTBP1, SFXN3,
RSPH1, IRF4, APTX, GRPEL1, THOC2, CCDC191, FBXW8, MIR3928, ZNF516, ZNF74, COX4I1, DSCC1, EPG5, RSPH4A, NUB1, PIP5K1A, MVD, SZT2, RAET1K, MOK, TBCEL, BTG1, ZNF302, PEX6, MIR3178,
SLC25A16, TOMM40L, LRRC27, RPL35A, MRPS14, ANKRD44, RHEBL1, PIGY, TMEM161A, FAM174A, FLVCR1-DT, BCKDHB, TRMT6, APOO, NPSR1-AS1, GMFB, MORC2-AS1, ARPC3, SLC25A5-AS1, HMG20B, TBCCD1, EFCAB6, DDX39A, MEAF6, TXLNB,
PHF20L1, GSTCD, ANXA4, TMEM53, ZNF25, DERL3, ARFIP1, PIEZO1, RPS16, EIF4E2, PKD2L2, ECI1, POLR2D, POLR3C, ACER3, SLAMF1, CDC42SE2, TMEM37, MCFD2, PMPCB, HMHB1, CDC73, GOSR1, KLHL17, MAPK14,
CWC27, MZT2B, TCEANC, ZNF566, PRDX6, ATP6AP1, DEF6, TOP2A, RPUSD3, TPP2, TRAPPC2, SNAPC1, RANGAP1, ATPAF1, RLF, BTRC, EIF2B3, WDR17, PSME4, SUPT3H, POLR3K, OSTM1, RPP25, SPATA20, RSL1D1,
ETAA1, PSMA3, WFDC3, ORAI2, CLN5, RAB33A, SENP5, GATA3, PATJ, SNRNP48, CCDC39, GLYCTK, CCT6A3P, PDIA6, ZNF254, NBEAL2, NSMCE3, OCIAD2, CEP57, RNF7, RBM45, ZNF266, PPP1R21, PSMG3, RUNDC3B,
SETD1B, SNX32, ZNF33B, UBL7, SETD6, RABL2A, PPCDC, FGF9, POLR2K, ORMDL3, RAMP2, HLF, FAM204A, ZNF850, MRPS9, LYSMD1, TPCN1, ITGAV, B3GNT9, MIR1915, DDX59, CCDC169, AHCYL1, AVPI1, ATP13A2,
RAB2B, CFAP263, ZNF280C, FCHO1, OAZ1, PRIM2, L3MBTL3, MANEAL, FTCDNL1, DTWD1, TMX4, HNRNPUL1, CDKL3, KCNK5, CCND3, AARS1, UBE2D1, MYO5A, WRAP73, MRPL9, PELI1, ATP6V1F, BRD8, TTC31, THAP9,
SLC37A3, EID2, DNASE2, POLE2, MNAT1, RIBC2, PEX11A, CENPV, SACM1L, ZNF554, IFIH1, MRPS16, RANBP3, RAB39B, VWA8, ARHGAP33, ATE1, MIR3917, TUBB4A, VMP1, NUP43, GPBP1, ZNF816-ZNF321P, TXNRD1, GEMIN4,
EVC2, PSAT1, ZNF621, UBB, TTLL7, COPS2, MSMO1, ATG4A, RAD51, MSH2, KHDRBS3, LIMK2, COQ5, THOP1, CDC26, CES3, MOCOS, TRPM7, PKIG, GSTA4, BOP1, SWI5, SCRN3, OAT, DISP3,
LARS1, TMEM168, TEX9, DEPDC4, LIPT1, IL4R, CPD, PMS2P3, SNRNP27, DHX37, RNF25, LIN54, FH, LRIG2, SNRPB2, ZNF354B, PSMD12, MEX3A, B4GALNT1, TRMT10C, ASB3, GTF2I, TMEM107, MAGOHB, THADA,
RPL21P28, STK3, BCLAF1, IKZF3, SLX4, ZNF717, TNFRSF17, OSBP, IFT54, IFIT2, ATP6V1B2, IL2RG, RECQL4, CIRSR, NSMCE1, MAPK1IP1L, ATR, PHF21A, LIG4, CEP120, AASDH, CDC20, CREBL2, TRMT10B, PAFAH2,
PCNA-AS1, TLR10, GTPBP10, DHODH, DNMT3A, TBX21, TSC22D4, SETDB1, SQLE, KIF2C, ELMOD2, COPG1, BRI3, DDX46, CCDC24, CDK11B, BAK1, CRLF3, SUMF2, SAT1, NCK1, AVEN, STOM, MARCHF8, CCDC127,
ZBTB35, TOGARAM1, EIF2B1, DSTYK, NR2C2AP, SLC19A1, PSME3, CNDP2, SNX16, LAMTOR3, GHDC, DNAJB1, OTUD6B, XRCC1, SUSD3, ACCS, ATRX, NIPSNAP3B, AVL9, MAML3, SNHG1, P2RY11, WFS1, NDUFAB1, CALHM1,
MIR658, ZBP1, CTU2, POGLUT2, TUBGCP4, NEMF, RAB11A, STMN1, PLD2, ADGRD1, CUL2, ZNF460, CAPZA2, CD19, RNMT, DNAJC8, NBPF3, NACC2, MOCS3, RPL19, PLCB3, RPL27, GSAP, SDAD1, TMEM38A,
AMDHD1, NEURL3, APBB3, RPS6KC1, RANBP6, GTPBP4, INTS6L, M6PR, ZC3H10, UBE2G1, GPX4, UCK1, ZNF738, ALDOA, SCML2, LIN7C, TMEM39B, MIR148A, CD22, CPSF2, HMOX1, NUDT1, COMMD6, KCTD11, TCTN1,
DPY19L3, DPP9, CLGN, IKBIP, CCDC71, ZNF674, RETREG3, PSMA6, RPS20, INVS, PPP2R5A, MED16, CALB2, SLC26A6, CXCR5, TXN, ACP2, ENPP4, USO1, INKA1, DXO, FKBP1A, ARMC2, TMTC2, MAP3K8,
EIF3J, IQCC, NSUN6, PFAS, RBSN, PRR13, ZBBX, AARS2, RPS6KA5, NCOA2, SERPINB9P1, GGACT, CEP41, ALG12, RAB3IP, ZNF79, PCDHGB7, CCM2, CCDC9, LYRM4, MAP2K7, LILRA4, TMEM106B, ZDHHC21, SPPL2B,
ETFA, H2AC12, LRRC8B, EP300, DNAJC30, FBXW7, MEI1, HPCAL4, OSR2, NAGA, DPF2, KSR1, OAZ2, RMND5A, GAK, ARFIP2, CCDC28A, GUSBP5, MIR3175, PPM1L, TSHZ2, S100A13, TCEAL8, SLIRP, SEC31A,
DPY19L4, HMGXB3, C1QL1, ZNF230, POLA2, TCTN2, ASTE1, ZSCAN16, ACVR1B, CRYZ, NOTCH2NLA, RPS9, MED9, HNRNPLL, GCLM, PGPEP1, SERPINB1, PSMD6, DNTTIP1, ZNF284, CCDC169-SOHLH2, ALG5, PDLIM7, BCAS2, RANGRF,
AHNAK, YIPF5, MTRF1, ZBTB4, RPL3, MCU, AXIN1, MIEF1, PHETA1, PIGG, RWDD1, TUFT1, CGGBP1, AQR, NUP133, NEK11, LAS1L, RABL3
